Transcription factor: DPF1 (double PHD fingers 1)
Species: Homo sapiens
Database: ChEA3 tissue library, lymphatic
Content: genes co-expressed with the factor in samples of this tissue

Co-expressed genes (300):
RP13-130D24.1, MYPN, RP3-453I5.2, RP11-266I3.1, AKR1B10P2, RP11-253I19.4, COX7CP1, RP11-478C6.4, CYP2B7P, MAS1, CTB-20D2.1, RP1-27O5.3, RPS17P5, ZIK1P1, AC107081.1, AC011742.3, RP11-792A8.3, CFAP206, RP11-182I10.1, RP11-46H11.2, PANO1, CCDC62, CH17-60O17.11, IGHVII-44-2D, BCL2L12,
UPF3AP3, RP11-428G5.7, RP11-597D13.7, VRTN, AL132640.1, OR52U1P, TPM4P1, CTA-276O3.4, AL590762.11, FTLP10, PABPC1P1, RUBCN, AL353662.1, RP11-30L15.4, RBMY2FP, AC008522.1, ABCB11, NONOP2, RPL35P2, AC010522.1, MGAT4EP, P2RX3, OR8S1, ZNF284, EBAG9P1,
RTBDN, RP11-386I23.1, RP1-223H12.5, RP11-109N23.5, AC073657.1, SNRPGP4, RP5-1049G16.4, PSMD10P1, RP11-712B9.6, RP11-77K12.7, RPL21P123, MTCO2P2, PNLIPP1, GJB2, HMGN1P36, AL645728.1, CLN6, CTC-454I21.3, MAGEA10, CHST10, FOXI3, AC005086.1, TBX4, FAM221B, MTND4P23,
ASB14, PTH2R, FARP2, MOBP, RP11-570L14.1, AMD1P4, MYL7, RPL7AP10, AC008686.1, RP11-491H9.4, ARFGEF2, IZUMO2, ANKRD45, RBBP8P1, CLDN20, GIT1, KRT8P34, POU5F1P6, NUCLEOLINP1, AANAT, BNIP3P27, CTBP2P4, KLF3P1, RP11-883G10.1, TUBB4BP2,
RP11-109M19.4, PXT1, AP000662.9, RP11-378G13.2, SDHDP2, AL022397.1, RP11-428L21.2, MTCO3P21, RP11-201O14.2, CYCSP32, RP3-342P20.2, RP11-314N13.10, AC016894.1, RPL26P35, RP11-417N10.5, NDUFA8P1, MTNR1B, TRAJ30, RP11-142L1.3, AC062016.2, MKI67P1, LTV1P1, NFKB1, RPL23AP35, RP4-673D20.5,
MYL12BP2, AC006195.2, TRAJ17, IGKV1D-16, SRSF12, MTND4P9, PPM1D, CTB-10G5.1, RP11-368M16.3, RP11-573M3.3, MIPEPP1, TRIM6, RP5-1073F15.1, LHX4, IFNA5, AC004953.1, AC131263.1, PIWIL2, RP11-531F16.3, UBE2CP2, FAM228A, FAM197Y6, RP11-829H16.5, AKR1D1, EIF2S2P5,
TRAJ4, RP11-807E13.2, RP11-544M22.3, PNPLA5, AF111168.1, RP11-597G23.1, RP11-212D19.5, EIF4A2P2, RP11-383F6.1, CEACAM22P, RPL7P41, AC063976.7, NAP1L6P, PRMT8, CTC-435M10.3, TMPRSS11BNL, ZNF157, RP11-300D11.3, HNRNPA3P15, SMTNL1, RPL34P6, AC007347.1, PODNL1, AC013267.1, CTD-2623N2.3,
AP001258.5, CYCSP55, AL596220.1, STC1, STAC2, PRR19, RPS20P15, AL365202.1, NECAP1, PPP1R13B, ART1, CDH10, RPS4XP14, SLC19A4P, UBE3D, SLC18A1, ZNF519P4, RP11-718B12.5, CTBP2P6, RP11-708L7.9, RP3-425C14.6, TMEM210, GLIS3, MTND3P1, SUN3,
ARHGAP19-SLIT1, GDPD4, AC092933.4, AK3P3, NYAP2, TNFAIP6, RP11-267N12.2, SRARP, RP11-668G10.2, OR7A17, GS1-124K5.10, TMEM105, PAIP1P1, BCLAF1P2, SLC22A9, RP11-684B2.3, CA6, RP11-438J1.1, AL355480.2, PNO1, FAM9B, SH2D6, GAPDHP62, RP5-1000K24.2, ATP5MGL,
FAM197Y2, RP11-383J24.2, RP4-631H13.6, SPATA1, RP11-77H9.1, RP11-420K14.3, ZNF562, AC074141.3, CTC-512J12.7, PRSS40A, NDUFB5P1, RPS3P2, ATP13A3, RP11-1109M24.14, BOLL, RP11-588L15.1, SLC14A2, RP11-322D14.1, ENPP7P8, CADM4, SLC60A1, AC079248.1, AC004824.1, AC004824.2, MTATP8P2,
NUBP1, HEATR6, RP11-29H23.5, HNRNPA1P3, CHAMP1, MTRNR2L7, ZNF416, MTRNR2L5, CTD-2349B8.1, PRSS55, RP11-545M17.2, NSRP1P1, RP11-114G11.3, FAM197Y8, CTHRC1P1, BACH1, AP003068.18, RP11-96O20.4, MAPK6P3, SLC7A14, RPL12P18, CTD-2521M24.13, YWHAQP5, ZG16, CHRNB3,
RP3-391O22.3, OFCC1, AL356289.1, CTD-3116E22.6, TRAJ8, STX8P1, CTC-359D24.3, RP11-333E13.2, OCLM, S1PR2, CTD-2262B20.1, HMX3, OPRM1, AP1S3, ZBTB21, ZNF365, CTSL, CLIP1, CTC-308K20.4, HYKK, CEP192, OR7E128P, TATDN3, PLSCR2, RP11-401N16.2
